# HS3ST4

Organism: Homo sapiens
Source: Harmonizome dataset Pathway Commons Protein-Protein Interactions
Set type: interacting protein
Association: protein-protein associations from low-throughput or high-throughput protein-protein interaction data
Measurement: association by data aggregation

heparan sulfate (glucosamine) 3-O-sulfotransferase 4. This gene encodes the enzyme heparan sulfate D-glucosaminyl 3-O-sulfotransferase 4. This enzyme generates 3-O-sulfated glucosaminyl residues in heparan sulfate. Cell surface heparan sulfate is used as a receptor by herpes simplex virus type 1 (HSV-1), and expression of this gene is thought to play a role in HSV-1 pathogenesis. [provided by RefSeq, Jul 2008] (NCBI Entrez Gene Database, 9951)

Genes (12):
- SDC3 (syndecan 3)
- GPC3 (glypican 3)
- SDC2 (syndecan 2)
- AGRN (agrin)
- SDC4 (syndecan 4)
- SDC1 (syndecan 1)
- GPC2 (glypican 2)
- GPC5 (glypican 5)
- GPC1 (glypican 1)
- HSPG2 (heparan sulfate proteoglycan 2)
- GPC6 (glypican 6)
- GPC4 (glypican 4)

Link: http://www.ncbi.nlm.nih.gov/gene/9951
